hypersensitive to galactose
Caenorhabditis elegans, WormBase phenotype annotations

Animals exhibit negative effects on growth, development, or metabolism when exposed to a galactose-rich diet, compared to control animals.

Identifier: WBPhenotype:0002205
Parent terms: is a organism metabolism processing variant; is a chemical hypersensitive

Genes whose perturbation gives this phenotype (1):
- gale-1 (UDP-glucose 4-epimerase): (allele) WBPaper00045849
